Neurologic Symptoms
Homo sapiens, DisGeNET, curated associations

UMLS: C0235031
Class: Sign or Symptom

Associated genes (5):
- ATP7A (ATPase copper transporting alpha): score 0.32; CTD; 2 papers
- GDNF (glial cell derived neurotrophic factor): score 0.30; CTD; 1 papers
- PITX3 (paired like homeodomain 3): score 0.30; CTD; 1 papers
- ALDH5A1 (aldehyde dehydrogenase 5 family member A1): score 0.30; CTD; 1 papers
- CNDP1 (carnosine dipeptidase 1): score 0.30; CTD; 1 papers
